Organism: Mus musculus (genes given as human orthologs)
Source: Harmonizome dataset Allen Brain Atlas Adult Mouse Brain Tissue Gene Expression Profiles
Set type: tissue
Association: gene-tissue associations by differential expression of gene across tissues
Measurement: gene expression by in situ hybridization

High expression (528):
RHPN2, HECW2, TMEM14A, JDP2, SMTNL1, DPP8, AFAP1L1, LY6E, SAFB, QTMAN, KRT77, MAST3, ABCD2, RORB, SHANK2, SPATS2L, SYTL2, BRSK2, EPOP, OVOS2P, E2F3, MYO18A, RPAP3, SELENOW, GSC2,
FADD, CATSPERZ, UNC50, SLC4A11, NETO2, GABRA1, LMTK2, BRINP1, TMEM132D, SLC25A53, EPB41L2, STARD8, NECTIN3, UNC13A, DCBLD2, BMP1, MLIP, ATP1A1, ADAM18, KATNAL1, DACT2, DLG1, RNF214, NQO1, GPR158,
PDE8B, PREX1, JSRP1, RASSF3, TET3, BANP, CCDC9, SPAG5, OR52H1, HOXD12, PLEKHA4, EXT2, KCNB1, CUX2, STEEP1, UTS2R, ACRV1, LAMP5, LTB, TBC1D20, AP4S1, BAG5, PPP1R37, ANXA11, RGS4,
ACAP1, CBX6, FSTL4, ACTR1B, PPM1L, SNAP25, USP44, BRSK1, GDF6, PEX11G, ATP2B2, UBE2G1, KLHDC1, FPGT, DPP10, LOC101928761, TMEM215, BORCS6, ARPP19, POP1, R3HDM1, CHRND, FGA, MTX1, DMTN,
ZNF830, ACIN1, DDX19A, CAV2, IER5L, IGFN1, HS6ST3, EFNB1, H2BC7, TMEM42, POLR3H, TMEM86A, TBC1D30, CHMP7, PDZRN3, GCA, EGLN1, PAK1, PCLAF, KIAA1549L, STUB1, SORL1, PCDHB4, DNAJB5, ACVR1C,
KCNH5, PADI3, CDH12, CCAR2, EID2, ATG4C, LRRC4C, ZDHHC8, CLEC4F, MIMS2, C7orf25, PPME1, CCK, ZBED3, SUSD3, MDH1, DLGAP3, DSN1, LRRC57, MICAL1, WASF2, CAMTA2, DCAF5, ERCC6L2, DYM,
GIPC1, BLNK, SUGCT, HOXC12, KIFBP, HMX2, CCNG1, CTU1, SPRED1, AKIRIN1, RETREG2, FOXO3, ZBTB45, SLC39A1, WDR62, GPR20, OPCML, ADRB1, CYRIB, DCTN6, GSDMA, CDPF1, CEBPD, ZNF281, ANGEL1,
RAB6A, OLFM2, MAP9, CREB3L4, CCDC166, MFAP5, OR10S1, CCNT1, CCHCR1, YPEL3, RBM5, LASP1, STARD3, ABRACL, SDR42E1, PAK5, VPS8, RAB17, LRP1, MSRB1, CCNG2, UTP25, CLDN17, MRPL40, NOC4L,
DIAPH3, TTLL11, CUEDC1, TVP23B, XRCC4, LOC101928220, MAP4K1, GSG1L, MPIG6B, CLBA1, EIF4EBP1, CAMK2A, METTL3, LSM6, TIPE2, DHRS9, PRRG3, SLC30A4, TAF5L, CACNG2, FAM110D, POP5, URB1, STAP1, RAPH1,
SOAT2, ARL15, GPR160, C11orf87, PITPNM2, MYO9B, AGMAT, CRY2, HPGDS, MAGI3, WDR83, AMMECR1L, NDFIP2, WEE1, CHRM3, CRACR2B, AMD1, DHRS3, MYL1, NAPA, BRIP1, GIMAP6, ADAP1, PGK2, IPO7,
LIMD2, RTL1, LNPK, SPP2, BRD7, METTL25B, FAAH, KPNA6, PEX2, HOXA3, STAMBP, MAPK4, R3HDM2, CYB5D1, PDK1, TSNAX, HMGCL, RBP2, TNRC18, GUCY1B1, CACNG3, FMR1, MAN1A2, HERC3, GIPR,
HPS6, TNNT3, ZP1, ITPA, KCNN4, PIK3R5, NRN1, MRAS, ARHGEF25, IRF2, ZMYND8, ARNT, NOL4, MBOAT2, LRRC56, TNFRSF11A, SEC13, BBIP1, GPBAR1, CDC26, STX1A, RPS6KA3, RASAL2, PTN, EXTL1,
OIP5, EVC2, ANK3, GCC1, IGFBP6, KLK5, RALY, DENND5B, KIF21B, AGXT, WHR1, FBXO41, TG, TOP2B, FNTB, OSGEP, PKNOX2, PGBD5, XTBD1, DPP3, ATP6V1G2, RNF146, IRF2BP1, CNTN3, KIAA0319,
CD72, NOP2, JMJD4, TSGA10IP, DRP2, DNASE1L1, ZFAND3, TIMM17B, C17orf67, TSPAN11, ROS1, DNASE2B, GASK1B, SLC9A9, IGSF5, ZNF382, SNTG1, COMMD4, TSEN34, KCNS2, MIB1, ABCB6, PROKR1, BTBD8, COCH,
PLXND1, ULBP1, OTUD7B, POLI, DUSP18, CPS1, GAPVD1, SETD2, WNT10A, MRPS17, ACSM3, GNRHR, ARFGAP3, FOXN4, PACSIN1, CRYZL1, PDP1, DHRS7C, GRK4, CDK9, KCNRG, UBTF, KLHL20, LMBRD2, TCOF1,
SELENOK, C11orf68, SLAMF6, SERP2, ZNF282, GSTK1, CILK1, ADAMTS8, GPR87, SPTAN1, LACTB, KCNH7, CIT, MTA1, PIP5K1C, HCFC2, TMPRSS11E, UVRAG, CNEP1R1, RASL11B, OLFM1, ELAPOR1, TRUB2, CEACAM19, CELA2A,
LRWD1, SLC12A5, LZTS3, ZNF76, SRPK2, DPEP3, ZNF239, TLCD3A, IL18, PSRC1, RAPGEF1, SLC30A3, ROM1, PRPF39, MELK, FOXA3, RFTN2, EYA4, CALHM6, MTFR1L, ACVR1B, FAM167B, CLEC18B, NFATC4, ARNT2,
ADAT1, FRMD6, ARFGEF3, G2E3, SNAI1, IL12B, INSM2, CABLES1, NEXN, GGT6, ING2, LOC100129924, NCF2, HKDC1, ADAM20, GOLGA7B, NLN, EFNA1, USP7, GNL2, IL17RA, FMO5, SUSD4, FANCG, TTI2,
VOPP1, VPS50, NDUFAF3, TRAK2, HOXD13, FCHO1, ABHD14A, SPATA31F1, LSR, KCTD16, LGI1, FSCN1, CACNB3, ITGAV, HAO2, C2orf80, WNT9A, TM4SF5, PRR14, UBTD2, NME6, PRM3, PRICKLE1, FZD3, SIDT1,
VTI1A, TM9SF3, GATAD2A, TLNRD1, ZNF697, SNW1, RAB1A, PCSK2, MMADHC, SSX2IP, USP10, POU5F2, NCAPG, CNTF, RFC5, SKAP2, GCAT, PCK2, SEL1L3, TRIM11, IL23A, ABL1, FERRY3, MALT1, SHISA5,
MYLK3, COQ9, OBP2B, CCND1, FKBP5, PDCD10, ADAM33, VGLL4, MAT2B, TMEM151A, SYNPO2L, RILPL2, IFT70B, CAMSAP2, KRT24, ARL16, BSN, DHH, ASPSCR1, DNAJC28, MRPL48, THNSL2, TRMT61A, ARL6IP5, ZDHHC2,
RXYLT1, KCNQ5, SINHCAF

Low expression (708):
GEMIN4, MEP1B, ATP2C2, TSHB, NTS, TUBE1, ATF3, OR6S1, HOPX, GFUS, ANKRD29, IL17RB, YTHDF2, MGMT, IL4I1, MMP8, RFTN1, RAB34, SLC6A4, QKI, FGFR1, ARHGAP6, HAND1, SLA, RCBTB2,
NLRC5, CBLIF, ABCA12, METTL21A, GLUD1, DIPK1C, PCSK6, ADCY5, CDK1, HLA-DQA1, KRT28, CHRNB1, PDE1C, C1QL2, MS4A3, DCN, SVOPL, SLC22A2, IL22RA1, GPX7, TMX1, CHST2, NACA, PGM1, RYR3,
NCAPG2, ELOF1, LRIG1, GRXCR2, GALNT17, ZAN, SLC45A2, S100A16, AMIGO2, SUV39H2, GMPS, IL1B, SERPINB1, FAM161A, PCBP3, NOTCH3, JUND, SLC25A3, AXIN1, CLDND2, NBR1, SLC5A3, CD81, PLEKHB2, DRD2,
PARD6G, B4GALT4, SLC16A3, TGFB2, PBX3, FCGRT, TMUB1, TULP4, FZD8, NEDD9, GNG11, LOC730159, NUBPL, STK32A, PRR5L, ELMO3, MKRN2OS, FADS1, AKNA, WSCD1, RTEL1, C4orf51, LIMK2, WSB1, CCT4,
CARHSP1, LRRC8A, NFYC, SEMA6D, NCOA4, GFRA1, SLC18A1, MAGEB1, SCAPER, PDLIM2, UBE2L3, NCS1, SLC8B1, SLC34A1, SLCO3A1, BPIFA1, EXOSC3, CMTM8, TFF3, KCNJ13, ATP5PF, SEBOX, GPR139, GABRP, FSTL1,
DPYSL3, ELMO1, CLN3, CA13, NDRG2, SPAST, VSX2, EBF3, PAK2, POLR2M, GLB1L3, SOX11, TNNI3, ABCB10, N4BP2, CMTM5, GPR65, RASGRP3, SLC39A12, PMCH, NRSN2, HS6ST2, THSD7B, JUP, SNX22,
GLTP, ABCA13, AGRP, CAPS2, CBLN3, LHFPL3, ADAMTS1, SHISAL1, TMEM63A, ANKUB1, BSG, FA2H, RNASET2, SLC9B1, BLCAP, UBN2, PIK3R3, TPPP3, TXNIP, TNFRSF21, PELO, IL13RA2, JMJD8, ATIC, MARVELD3,
KDELR2, CDC73, PDE9A, HDGF, CTNNB1, GBA1, ABAT, SLC38A4, EOMES, STAT3, CNPY1, PAIP2B, SNX20, JUN, JARID2, MOGAT2, IP6K2, UPK3BL1, EVI2A, ISOC1, MAPK3, LRRC72, INSIG1, GCH1, BCS1L,
MYLK, EML6, CDS2, ATP6AP2, SLC25A22, HTR2C, GPR37, AMPD3, SCAND1, ENTPD2, ZBTB20, CPA6, SLC25A5, ABHD4, DGAT1, TIMP1, UBD, SLC36A4, STX16, RASA1, MIMS1, GET1, CDC42EP5, CCDC171, SMS,
ATP2B3, AVIL, ARHGEF10, CBX3, RNF13, EMP1, RFK, PDXK, TYR, CYP2J2, PLD2, TMEM184B, HDAC11, GABARAP, PACS2, ITSN1, NCAM1, DAAM2, ENKUR, GPN3, NUP37, TARS2, C19orf38, GRB10, CTSV,
NAPEPLD, NFE2L2, DDX3X, SDC4, P2RY1, NTF3, CCDC6, ABCA9, PLAC8, UBALD1, UCKL1, EXOSC1, WDR1, CD164, CLDN10, NRG4, DLL1, CDKL4, AQP4, CAPN13, MAG, RBM4, CRB1, S100PBP, FFAR2,
CCDC146, PRKN, TMEM163, IGF2, HOXB13, FBXL4, KCTD9, PCYT2, ADAM28, STAB1, CRABP1, VDAC3, SPOCK2, TMPRSS12, FBXL13, ENPP4, MALL, GSTP1, DENND5A, USO1, GARS1, LRMDA, FBXW10, SPATS1, AHCY,
PLPP5, AKAP8, GTF2IRD1, PRKAR1A, BAMBI, POFUT2, PLEKHG1, SLC26A6, APOOL, NGDN, DLX2, KLKB1, AGPAT3, FASTKD1, GPRC5B, ANKRD10, CDH24, CR2, BTNL9, PABPC4, IRF7, PTDSS2, ODAD4, PCDHB2, SLC6A12,
PLA2G1B, LPAR1, FGD6, TLR7, OS9, RCN2, CD44, GPC4, DAPL1, SLC38A1, ALDH1L1, AARSD1, PRR18, TMEM176A, WDFY3, DCLK2, SMOC1, RPN1, IL17RC, HIGD1A, NDRG1, MSMO1, NDUFS3, EXO5, TRIM6,
CISD2, GLRA2, TBC1D25, MOK, BCAT1, MT-ND3, BAIAP3, EPHB1, IQCF1, INPP4B, TRAPPC5, CANX, TBKBP1, FLNA, SGPP1, TMEM106C, ABCD4, PPP2R2B, TMEM205, FHL1, CEP70, YWHAQ, EHD4, CBX5, SERPINH1,
MRPL20, C1GALT1, ABCG2, CELF4, ARHGAP36, GFAP, ABCD3, CCL19, CCDC106, CA2, SMIM3, GALNT1, LRSAM1, DGKA, SCARB1, CLOCK, ARRDC3, GPHN, RAB22A, STX2, GALK1, OR4C3, LRRC18, PAPPA, NEDD1,
AHSG, NHSL1, ADCY4, NATD1, BCL2L1, CDC42BPG, PALB2, PMP22, SLC33A1, BTC, HEATR5B, PCP4, NUDT21, CDH2, SLC9A8, MOG, PLOD1, ANO6, SLC22A12, QDPR, OSR2, MCM8, CD99L2, HTR4, BCAN,
CENPF, ATP6V0B, NDUFV3, MAGED2, OLIG1, SLC4A8, GNAT1, CFAP161, CYP27A1, POLR3E, SEMA6A, C1D, ATP2C1, NIT2, IGFBP3, SHC1, CACFD1, HMGA1, ECH1, MASP2, ELOVL6, GPR137, SC5D, TACR3, AGAP1,
IRF1, SREBF1, ZNF618, ZCCHC12, SMIM14, GPATCH11, ST7, CFAP300, PRMT2, RNF152, BRCA1, ATP11A, BCAS1, CORO1C, SAMHD1, ADCYAP1R1, CRTC3, DBI, ACHE, COPE, PRNP, NPC1, ATP5F1A, RAP1GAP, SLC6A13,
SELENOP, DNAJC5G, AAMP, APOBEC3B, KRT14, IGDCC4, PIK3C2B, NICN1, SERPING1, A2M, ARL6IP1, ZNG1A, SLAMF9, DOCK5, FREY1, MC4R, NELL1, VPS35L, SEMA4D, TCTA, ODAD2, HTR7, HOOK3, HADH, LHX5,
GPR171, NPM3, BNIPL, PIGV, ENDOD1, PUF60, GNL3L, CCDC77, RADIL, WFDC8, LVRN, SQLE, GJC3, MTCL3, UBE2V2, CYP51A1, PRKAB1, ARMH3, MED8, SLC16A10, PAIP2, CLIC4, MUM1, ASPN, CEP112,
DRG1, COPB2, FASTK, CDK18, TSPAN2, UBE3A, STX18, KIF5B, CISD1, ISLR2, RPL28, ITGB2, MTHFD2L, RPL4, YDJC, RPS24, ITIH3, CACNG5, UMPS, AK8, PCDHB1, MOBP, PDGFRB, ACAT1, CACUL1,
S100A3, MACROD1, TRPM2, UBLCP1, SNURF, ASB6, ZPR1, LGALS3BP, ZNF423, TSPAN4, DCAF10, GNGT1, SLC25A41, PICALM, GRM1, ETAA1, SPARC, TUBB3, SMTN, DPYSL5, ZNF219, CCRL2, MARCHF8, CPE, RPL17,
GJB1, AAAS, RASGRF1, ME1, CIAO1, RGS3, EFCAB7, PHKB, SLC22A4, CD74, SEC61G, PKNOX1, TKTL1, KANK2, CDKN2C, SOX10, FASN, EIF5, MMD2, JKAMP, TALDO1, ALKBH4, ECI2, AHCYL2, SCARA5,
TEX11, EPB41L4A, RAN, CHD6, RAB13, DKK4, KCTD19, NBAS, MSS51, HECTD4, SLC25A24, PNRC1, TMBIM1, SNAP91, NR4A2, FGF21, AIF1L, TMPRSS11A, SHCBP1L, CALB2, MTSS1, TMEM225, RAB3IL1, PDGFRL, CCDC122,
MAFK, MPDU1, NUF2, DIS3L, ESR2, NCOA7, PIGP, RPL23, DCC, CCNYL1, RPS7, GALR1, UCK1, ATOH1, SPON1, GLO1, SLC10A4, ACCS, EMC9, RIT2, SLC35B2, NDUFB4, GLP1R, FAM162B, ASF1B,
WDR6, ENOX2, AMN, GATM, PYGB, SCG2, UPF1, CLDN1, GRIK1, PRSS37, CLDN7, GUCY2F, IKZF1, LGALS8, C1QTNF6, DNAJC19, WBP1, TPST1, HEPACAM2, SOX13, ADAMTS2, CHCHD10, MGAM, CAB39L, GLUL,
CRYAB, RND3, PGM3, MAPRE3, HTR2B, FDPS, STYXL1, KLK3, FRMD4B, DOP1A, TRIM24, SLC13A3, UQCRFS1, EXD1, MBP, FKBP9, LMBR1L, DOCK6, TMLHE, SLC2A9, CLDN11, CHIA, AURKAIP1, VAT1, CCDC47,
COL6A1, PDZK1, C16orf95, MRPS7, HGH1, SLC9A7, MKI67, CA14

Gene set: layer 4 of PCx
